Arctocephalus pusillus: curated Gene Ontology annotations
Source: UniProt-GOA
Evidence codes: ISS sequence or structural similarity

mitochondrial inner membrane (cellular component, GO:0005743)
- MT-ND4L (NADH-ubiquinone oxidoreductase chain 4L): located in, ISS

respiratory chain complex I (cellular component, GO:0045271)
- MT-ND4L: part of, ISS

NADH dehydrogenase (ubiquinone) activity (molecular function, GO:0008137)
- MT-ND4L: enables, ISS
